Organism: Mus musculus
Source: Alliance of Genome Resources disease annotations
Evidence codes: IEA electronic annotation

Associated genes (1):
- Zfhx3 (zinc finger homeobox 3): marker via orthology, IEA based on ZFHX3 (Hsa)

Further genes annotated to more specific terms (2):
- Gli1 (GLI-Kruppel family member GLI1)
- Smo (smoothened, frizzled class receptor)

Disease: tubular adenocarcinoma
An adenocarcinoma that derives from epithelial cells originating in glandular tissue. The tumor has branched angular tubules embedded in a loose fibrous stroma.
Identifier: DOID:4929
Synonyms: tubular adenocarcinomas; tubular carcinoma; tubular carcinomas
Parent terms: is a adenocarcinoma
Child terms with annotated genes: gastric tubular adenocarcinoma (2)
